# NAD+-histone H2BS6 serine ADP-ribosyltransferase activity

Organism: Rattus norvegicus
Source: Gene Ontology annotations
Aspect: molecular function
Evidence codes: IEA electronic annotation; ISO sequence orthology

Catalysis of the transfer of ADP-ribose groups to the serine-6 or an equivalent residue of the N-terminal tail of histone H2B.

Genes annotated directly (1):
- Parp1 (poly (ADP-ribose) polymerase 1): enables, IEA; ISO

Identifier: GO:0140816
Synonyms: NAD+-histone H2B-S6 serine ADP-ribosyltransferase activity; NAD+-histone-serine ADP-ribosyltransferase activity (H2B-S6 specific)
Parent terms: is a NAD+-protein-serine ADP-ribosyltransferase activity
